# regulation of cell size

Organism: Candida tropicalis MYA-3404
Source: Gene Ontology annotations
Aspect: biological process
Evidence codes: IEA electronic annotation

Any process that modulates the size of a cell.

Genes annotated directly: acts upstream of or within, IEA (6):
- CTRG_02421 (uncharacterized protein)
- CTRG_04857 (uncharacterized protein)
- GOA1 (Goa1p)
- NDH51 (Ndh51p)
- NUO1 (Nuo1p)
- NUO2 (Nuo2p)

Identifier: GO:0008361
Synonyms: cell size control
Parent terms: is a regulation of cellular component size
